Organism: Homo sapiens
Source: DisGeNET, all sources
Class: Acquired Abnormality

Score below 0.1, mostly text-mined (14):
VDR, SLC40A1, ACVR1, AMH, TSPO, CHRM3, CBLIF, GZMM, PCOS1, ROM1, TNF, TPSG1, DMRTA1, TMEM201

Disease: Acquired hallux valgus
UMLS: C0158458
